HDAC4
Homo sapiens, miEAA, NPInter mature

microRNAs (10):
hsa-miR-1257, hsa-miR-125a-3p, hsa-miR-142-3p, hsa-miR-143-3p, hsa-miR-19a-3p, hsa-miR-19b-1-5p, hsa-miR-224-3p, hsa-miR-338-3p, hsa-miR-340-3p, hsa-miR-4315
